Organism: Homo sapiens
Source: ChEA3 tissue library, lymphatic
Content: genes co-expressed with the factor in samples of this tissue

Co-expressed genes (300):
CTU1, MFSD12, MAP7D1, RANGAP1, MMP17, EVI5L, LRRC24, AC002985.3, HCN2, FANCE, FXR2, UBE2M, TTLL11, ZNF282, FHL3, TCFL5, TDRD7, ATRIP, P3H3, EIF4G1, MFGE8, RRBP1, CD81, MMP14, NELFB,
GNB2, TRIM28, SYN1, PTPN23, CEP164, GGT5, SCYL1, MAP3K3, P2RY2, FGF16, KLHL35, ENKD1, PLCB3, PPP1R3F, TBC1D10B, THOP1, IFFO1, PTPRN, ADAM15, ATP6V0C, ZNF777, HS3ST2, TMEM121, RP11-708H21.1, STK32C,
VASP, SLC2A4RG, ZFP91-CNTF, GPSM1, FUBP3, RP11-793H13.10, BEX1, TRAV16, ZNF213, RPS16, ATAD3A, XAB2, DAZAP1, TH, S100A6, ZNF653, UNC5A, PFN4, TM9SF3, NCKAP5L, BATF2, FUZ, PLEKHG4, MAN1B1, PARP12,
RASGEF1C, ASIP, BSNDP3, LMTK3, LEMD2, XPNPEP2, ZNF833P, EPO, KIF7, STX4, ZFP69, AIRIM, CAST, TMCO6, RP11-146E13.5, EVC2, PLOD1, DEFB124, MEIS3, TGFB1, SPAG4, PSD, MAP3K11, QPCTL, UNC45B,
RP11-497J7.2, CNNM3, RP11-730G20.2, TRIM9, RP5-874C20.8, FZR1, GFAP, RPL28, BEGAIN, PEX14, SLC35D2, NMB, GGT7, PABPN1L, CCDC61, INMT-MINDY4, PTPRA, AMPD1, SEC24D, RNF25, RP11-296A16.1, RIN1, EXT2, DDX24, MYL2,
S100A9, TNFRSF6B, AC007192.4, IGHV5-51, TMEM51, TRAV8-2, PGC, SPMIP6, IGLV8-61, FRMPD4, MGAT4B, CFAP46, RRP36, IFT81, UBE3C, LLGL1, CAPN2, CTNNAL1, MLLT1, ADAMTS7, CAPRIN2, KCTD5, EPN1, ZDHHC7, ENTREP3,
LIX1L, LRRC23, CTD-2369P2.10, MTA2, FKBP8, TBC1D2, PLCG1, KCNK2, SLN, RP11-578F21.6, GKAP1, TRIP6, FGD1, ITGA10, LA16C-60H5.7, MTND6P13, PGF, FAIM2, EIF2D, METTL9, RNF130, PRPH, CCDC102A, OSMR, HYI,
CRIP2, NIBAN2, RNF112, EPHA2, CACNB3, GHDC, LDB1, FAM131A, MAP1LC3C, CLTB, SOX9, ZNF18, C8orf58, CRELD2, LINC02693, MCF2, ATP5MF-PTCD1, TEX264, RAB11FIP3, GPX4, ZSWIM4, C3, ATP13A2, FAAP20, INO80B,
HMGN1P20, PLEKHA4, GLYATL2, GAL3ST1, C11orf68, MAST2, ARPC4-TTLL3, ST3GAL4, ATN1, STK25, TMEM158, PRCC, MKX, DNAAF11, PACSIN3, CLASRP, FCN3, RP11-343C2.11, SHB, TRAM2, NELFCD, ANKS1B, SH3GL1P3, B4GALT7, SCAF1,
BMS1P11, CYTH3, HFM1, TXNRD2, TMEM59, SRXN1, MON1A, TRIM63, EGFL7, AUP1, ADGRB3, RXFP1, HPCAL1, MAPRE3, NAT9, ZDHHC1, EMC1, EVC, ZNF517, TTYH1, MPP2, KAT8, SPA17, RP11-598G2.1, GRIN2C,
ZNF771, RABAC1, EBF3, CORO2B, TAF7L, AC008074.1, RP11-270L13.1, JAM3, NRGN, TFAP2E, UBXN6, NPM2, IRX6, TLE5, AGPAT3, PI4K2A, ACTR5, CCDC124, RPS6KA4, RARRES2, CALM2P2, KIAA1755, EFHB, RABEPK, CDAN1,
TARBP2, POLRMT, MARK4, MRPL17, HELZ2, USHBP1, KLHDC1, DRC10, RP11-564P9.1, B3GALT6, ITGB5, MARK2, TRPC4AP, ANXA11, CYTL1, RTEL1-TNFRSF6B, CDH24, ARMC9, C11orf52, ARHGEF10, DBN1, IFNE, ASB9, TBC1D30, SH3BP5L

Transcription factor: DEAF1 (DEAF1 transcription factor)
